GO term: cholecystokinin signaling pathway
Species: Gallus gallus
Database: Gene Ontology annotations
Description: A G protein-coupled receptor signaling pathway initiated by cholecystokinin binding to its receptor on the surface of a target cell, and ending with the regulation of a downstream cellular process, e.g. transcription.
Identifier: GO:0038188
Synonyms: CCK signaling
Parent terms: is a G protein-coupled receptor signaling pathway
Aspect: biological process
Evidence codes: IEA electronic annotation

Genes annotated directly (2):
- CCKAR (cholecystokinin A receptor): involved in, IEA
- CCKBR (cholecystokinin B receptor): involved in, IEA
